Organism: Homo sapiens
Source: DSigDB
Evidence: kinase inhibitor profiling, GSK panel

Targets (13):
- ABL1 (ABL proto-oncogene 1, non-receptor tyrosine kinase): 5.89% of control activity at 1uM; 6.62% of control activity at 1uM; 5.63% of control activity at 1uM; 5.03% of control activity at 1uM
- AURKC (aurora kinase C): 14.58% of control activity at 1uM
- FLT1 (fms related receptor tyrosine kinase 1): 2.24% of control activity at 1uM
- FLT3 (fms related receptor tyrosine kinase 3): 13.9% of control activity at 1uM
- FLT4 (fms related receptor tyrosine kinase 4): 4.99% of control activity at 1uM
- FRK (fyn related Src family tyrosine kinase): 12.39% of control activity at 1uM
- FYN (FYN proto-oncogene, Src family tyrosine kinase): 10.64% of control activity at 1uM
- KDR (kinase insert domain receptor): 9.3% of control activity at 1uM
- LYN (LYN proto-oncogene, Src family tyrosine kinase): 9.54% of control activity at 1uM; 11.15% of control activity at 1uM
- PDGFRA (platelet derived growth factor receptor alpha): 11.55% of control activity at 1uM; 12.83% of control activity at 1uM
- PTK6 (protein tyrosine kinase 6): 8.46% of control activity at 1uM
- RET (ret proto-oncogene): 11.32% of control activity at 1uM; 14.3% of control activity at 1uM
- SRC (SRC proto-oncogene, non-receptor tyrosine kinase): 9.34% of control activity at 1uM

Compound: GW575808A
